Organism: Homo sapiens
Source: miEAA, miRWalk GO mature

microRNAs (254):
hsa-miR-299-3p hsa-let-7e-5p hsa-let-7f-5p hsa-miR-1226-3p hsa-miR-15b-5p hsa-miR-1236-3p hsa-miR-128-3p hsa-miR-378a-3p hsa-miR-654-3p hsa-miR-9-3p hsa-miR-153-3p hsa-miR-140-3p hsa-miR-196a-5p hsa-miR-24-2-5p hsa-miR-1908-5p hsa-miR-532-3p hsa-mir-328 hsa-miR-92b-3p hsa-miR-155-5p hsa-miR-302b-3p hsa-miR-215-5p hsa-miR-423-3p hsa-miR-328-3p hsa-miR-320a-3p hsa-miR-744-5p
hsa-miR-425-5p hsa-miR-126-5p hsa-miR-520h hsa-miR-140-5p hsa-miR-335-5p hsa-miR-133a-3p hsa-miR-625-3p hsa-miR-181a-5p hsa-miR-214-3p hsa-miR-200a-3p hsa-miR-302c-3p hsa-miR-299-5p hsa-miR-29a-3p hsa-let-7i hsa-miR-369-5p hsa-miR-210-3p hsa-miR-106b-5p hsa-miR-31-5p hsa-miR-205-5p hsa-miR-424-5p hsa-miR-182-5p hsa-miR-374b-5p hsa-miR-208a-3p hsa-miR-363-3p hsa-miR-615-3p
hsa-miR-135a-5p hsa-miR-1296-5p hsa-miR-16-5p hsa-miR-409-3p hsa-miR-146b-3p hsa-miR-590-3p hsa-miR-27b-3p hsa-miR-302d-3p hsa-miR-132-3p hsa-miR-196b-5p hsa-miR-181b-5p hsa-mir-186 hsa-miR-28-5p hsa-miR-221-3p hsa-miR-484 hsa-let-7b hsa-miR-93-3p hsa-miR-200c-3p hsa-miR-503-5p hsa-miR-15a-5p hsa-let-7a-5p hsa-let-7g-5p hsa-miR-455-3p hsa-miR-193b-3p hsa-miR-191-5p
hsa-miR-183-5p hsa-miR-137-3p hsa-miR-7-5p hsa-miR-150-5p hsa-miR-522-3p hsa-miR-345-5p hsa-miR-125b-5p hsa-miR-766-3p hsa-miR-98-5p hsa-miR-26b-5p hsa-miR-124-3p hsa-miR-504-5p hsa-miR-127-3p hsa-miR-1301-3p hsa-miR-10a-5p hsa-miR-218-5p hsa-miR-181d-5p hsa-let-7d-5p hsa-miR-100-5p hsa-miR-941 hsa-miR-320b hsa-miR-125a-5p hsa-miR-17-5p hsa-miR-103a-3p hsa-miR-769-5p
hsa-miR-200b-3p hsa-miR-194-5p hsa-miR-130b-5p hsa-miR-21-5p hsa-miR-195-5p hsa-miR-877-3p hsa-miR-10b-5p hsa-miR-20b-5p hsa-miR-34b-3p hsa-miR-25-3p hsa-miR-106a-5p hsa-miR-122-5p hsa-miR-519a-3p hsa-miR-375-3p hsa-let-7c hsa-miR-152-3p hsa-miR-340-5p hsa-miR-186-5p hsa-miR-296-5p hsa-miR-3176 hsa-miR-34b-5p hsa-miR-935 hsa-miR-624-3p hsa-miR-18a-5p hsa-miR-146a-5p
hsa-miR-338-3p hsa-miR-30b-5p hsa-miR-101-3p hsa-miR-29b-3p hsa-miR-769-3p hsa-miR-32-5p hsa-miR-184 hsa-miR-208b-3p hsa-miR-633 hsa-miR-141-3p hsa-let-7d hsa-miR-324-5p hsa-miR-192-5p hsa-miR-33b-5p hsa-miR-130b-3p hsa-miR-224-5p hsa-miR-590-5p hsa-miR-765 hsa-miR-708-5p hsa-miR-203a-3p hsa-miR-877-5p hsa-miR-331-3p hsa-miR-92a-3p hsa-miR-199a-3p hsa-miR-18a-3p
hsa-miR-374a-5p hsa-miR-629-5p hsa-miR-27a-3p hsa-miR-9-5p hsa-miR-296-3p hsa-miR-99a-5p hsa-let-7c-5p hsa-miR-342-3p hsa-miR-16-1-3p hsa-miR-337-3p hsa-miR-519c-3p hsa-miR-562 hsa-miR-589-5p hsa-miR-663a hsa-miR-133b hsa-let-7i-5p hsa-miR-151a-3p hsa-miR-1-3p hsa-miR-30a-5p hsa-miR-515-3p hsa-miR-126-3p hsa-miR-148b-3p hsa-miR-149-5p hsa-miR-630 hsa-miR-146b-5p
hsa-miR-520a-3p hsa-miR-326 hsa-miR-19b-1-5p hsa-miR-340-3p hsa-miR-372-3p hsa-miR-302a-3p hsa-miR-339-5p hsa-miR-298 hsa-miR-377-3p hsa-miR-20a-5p hsa-miR-1229-3p hsa-miR-519b-3p hsa-miR-449a hsa-miR-30c-5p hsa-let-7g hsa-miR-1270 hsa-miR-942-5p hsa-miR-1260b hsa-miR-671-5p hsa-miR-222-3p hsa-miR-519e-3p hsa-miR-34a-5p hsa-miR-24-3p hsa-miR-26a-5p hsa-miR-135b-5p
hsa-miR-34c-5p hsa-miR-1256 hsa-let-7e hsa-miR-185-5p hsa-miR-505-5p hsa-miR-197-3p hsa-miR-365a-3p hsa-miR-370-3p hsa-miR-130a-3p hsa-miR-106b-3p hsa-miR-136-5p hsa-miR-324-3p hsa-miR-145-5p hsa-miR-33a-5p hsa-miR-652-3p hsa-miR-506-3p hsa-miR-99b-5p hsa-miR-138-5p hsa-miR-559 hsa-miR-19a-3p hsa-miR-449c-5p hsa-miR-199a-5p hsa-miR-19b-3p hsa-miR-134-5p hsa-miR-342-5p
hsa-miR-657 hsa-miR-1303 hsa-miR-620 hsa-miR-17-3p hsa-miR-572 hsa-miR-449b-5p hsa-miR-29c-3p hsa-miR-520b-3p hsa-miR-148a-3p hsa-miR-23b-3p hsa-miR-143-3p hsa-miR-107 hsa-miR-93-5p hsa-miR-346 hsa-miR-3934-5p hsa-miR-30d-5p hsa-miR-639 hsa-miR-206 hsa-miR-423-5p hsa-miR-22-3p hsa-miR-30a-3p hsa-miR-96-5p hsa-miR-451a hsa-miR-181c-5p hsa-let-7b-5p
hsa-miR-204-5p hsa-miR-373-3p hsa-miR-519d-3p hsa-miR-429

microRNA set: GO0042493 response to drug
